Lateral reticular nucleus, magnocellular part
Mus musculus, Enrichr library Allen Brain Atlas

Set type: genes expressed above or below the brain average in a brain structure
Resource: http://www.brain-map.org/

Up-regulated or higher (301):
Aanat, Aass, Abca7, Abcc6, Abtb2, Accs, Acr, Acrbp, Adamts3, Adcy7, Agps, Amn, Ano9, Anxa4, Apoa5, Apobec4, Ar, Arl5b, Asb11, Asb9, Aspg, Axin1, Bace2, Bbs7, Bcl3,
Btc, C10ORF128, C10ORF2, C16ORF54, C20ORF195, C21ORF91, C2cd4a, C2ORF82, C3, C4ORF51, C5ORF28, C5ORF63, C9ORF173, CALML5, Ccdc34, Ccna1, Ccne2, Ccr6, Ccs, Cd22, Cdcp2, Ceacam20, Cenpk, Chrna10, Cideb,
Cldn7, Cln8, Cnih3, Commd8, Cops9, Creb3l3, Crygs, Cspg4, Cyp1b1, Cyp2r1, Dbh, Dbp, Deptor, Dkk4, Dlx2, Dnai7, Dnmt3a, Dock8, Dpt, Dpysl4, Dynlt2b, E4f1, Eif4b, Eif4enif1, Elof1,
Enox2, Epgn, Eps8l3, Erbin, Evpl, Fam169a, Fance, Fars2, Fes, Fez2, Fgfr4, Foxl1, Frem2, Gba1, Gbe1, Gdap2, Gfap, Gfi1, Gfi1b, Ghrh, Gjd2, Gls, Gp9, Gpha2, Gpn3,
Gpr108, Gpr157, Gpr22, Gpx7, Grin3b, Gsc, Gsdmd, H3c8, Hal, Hand1, Hapln1, Hars1, Herc6, Hmx1, Hnf4a, Hoxc10, Hoxc4, Hrh1, Htr6, Il12rb1, Il15ra, Il17f, Il7, Ildr1, Immp2l,
Ints9, Irf6, Itgae, Itgax, Itgb1bp2, Kcna10, Kcna7, Kctd19, Kdm2b, Kel, Khk, Klf1, Klrg2, Kpna7, Kremen2, Krt28, Krt4, Lama1, Lipe, Lmo2, Lrriq3, Lsm6, Lsp1, Ly75, MAGEA11,
Mat1a, Mboat1, Mcc, Mefv, Mettl14, Mia2, Mki67, Mlxipl, Mos, Mrap2, Mrpl33, Ms4a13, MS4A6A, Myh13, Myo1a, Myo1f, Myo1g, Myorg, Neu2, Nrf1, Nfe2l2, Nlrc3, Nod2, Myc, Nr1h3,
Nrg4, Nudcd2, Odf2l, Or13g1, Or4c3, Or52l1, Ostf1, P2rx3, P2ry14, Pak2, Papln, Parp16, Pcdhb2, Pcsk4, Pde6c, Pdilt, Pdzd7, Ggt1, Phkg1, Pigx, Pik3cg, Pinx1, Pkd1l3, Pms1, Pnck,
Poc1b, Pold1, Popdc3, Pou4f3, Prkab1, Prss41, Prss42, Ptger4, Ptpn18, Pts, Qrich2, Rab32, Rarres1, Reep6, Rgsl1, Rin2, Rnf213, Rpap1, Rpia, Rtkn2, Rwdd4a, S100a4, Samd3, Sass6, Scfd1,
Scn9a, Sdr16c5, Sema4a, Sema5b, Septin14, Setbp1, Sgcg, Shh, Shq1, Siah3, Sit1, Slc10a5, Slc11a2, Slc15a5, Slc16a6, Slc22a15, Slc24a1, Slc38a12, Slc44a3, Slc6a14, Snx8, Sox6, Spaca4, Spata9, Spns3,
Srms, St8sia4, Stambpl1, Stk31, Strc, Sycp3, Syk, Syt15, Syt4, Tacr2, Taf1d, Tap1, Tars1, Tas1r1, Tas1r3, TAS2R1, TAS2R16, Tbx15, Tek, Thada, Tigd4, Tiprl, Tlr2, Tmc3, Tmco5a,
Tmem117, Tmprss5, Tnni3, Top2a, Trim28, Txlng, Txnrd3, Utf1, Vamp5, Vwf, Wdfy4, Wdr31, Wfdc2, Wnt10b, Wnt2b, Zbp1, Zbtb6, Zfp511, Zfp661, Zfp69, Zik1, ZNF362, ZNF446, ZNF519, ZNF559-ZNF177,
Zp2

Down-regulated or lower (300):
Sorbs2 Slc38a10 Wtip Gjb2 Cd9 Mat2b Ubp1 Cdc27 Fndc8 Dynlt3 Arfgap2 Wrnip1 Myd88 Kctd16 Unc93a Macroh2a2 Kirrel3 Ncdn Lrpap1 Ctsh Ccdc28a Chd3 Pim1 Mast3 Slc6a20b
Serpine2 Pcdh1 Tfap2c Ncoa3 Rnf215 Wnt3a Pla2g4e Spock3 Barhl2 Dtnb Adgrl3 Cecr2 Eif2b1 C17ORF104 Ifnar1 Acsbg1 Ubl4b Mthfr Tpd52l1 Ncln Pigs C7ORF25 Fxr2 Smap2 Spink1
Frmd4a Cog8 SERPINB4 Spata1 Bgn C9ORF152 Cnot10 Hnrnpl Cyp11a1 Dcaf13 Cbx7 Il1rapl1 Tpsg1 Gabra1 Sash3 Tmem106b Acyp1 Sgms1 Sack1c Pik3r2 Anapc16 Arih2 Rdh5 Arid4a Clp1
Ctdsp2 Dnmt1 Shc2 Lrrc4b Ppa2 Rsbn1 Tfap2d Pank3 Sidt2 Ak1 Trmt2a Atp1b2 Katnal1 Hacl2 Arhgef5 Vps54 Cabin1 Zfp239 Cul1 Efcab5 Fuca1 Slc16a13 Nectin2 Cxcl14 Thrap3
Sult1c2 Ano1 Sergef Azi2 Loxl3 Sulf1 Prss57 Rbbp7 Itgb8 Kif22 Mfsd2a Rtn4 Api5 Slc47a1 Tollip Polr3f Kremen1 Acp3 Mdh1 AKR1C4 Fbxl7 Atf7ip Nucks1 Acox1 Sos1
Pramel13 Retreg2 Tjp2 Eps8l2 Dpy19l3 Eif3c Lars1 Banp Foxj2 Ppp2r3a Rpgr Tsku Scgb3a2 Nlgn3 Banf2 Inha Pcnx1 Sap130 Banf1 Nell2 Ctsf Arl2bp Olah Tex9 Oaf
Mnd1 Actb St6gal1 Ddx3x Ndrg3 Ift38 Alcam Ythdf3 Bex1 Trappc9 Dnajc4 Vrk1 Slc1a3 Nox4 Osbpl2 Tbc1d13 Whr1 Eif2ak2 Ier3ip1 Fgfr3 Flrt3 Armc5 Sspn Arhgef6 Rln1
Syngr2 Itpripl2 Zfp664 Mapk8ip1 Lipc Cyc1 Kdm3a Clnk Dop1a Slc17a9 Zfp12 Cryzl1 Mllt1 Lrp1 Slc27a1 Bcl7a Rps3 Mrpl2 Ereg Zdhhc7 Sorl1 Sorcs3 Tmem108 Rab3a Csf1r
Itpr1 Lhx9 Adnp2 Sh2b1 Rassf1 Aldh6a1 Fxyd7 Thsd1 Fyn Chrac1 Mpv17l2 Nr2f2 Ero1a Nedd1 Cilk1 Aldh4a1 Akap8l Lancl3 Clic1 Zbtb8b Rars2 Pf4 Fbxo4 Cntrob Mdm4
Arl6ip5 Slc25a23 Tdp1 Slc25a18 Klhdc4 Gpx8 Alas1 Cspg5 Canx Gsg1 Ilk Fam110c Macroh2a1 Atp6v0a2 Epha6 Aplp2 Itgad Ahsa1 Pcdha6 Myt1l Stat6 Spg21 Vps26b Lamb1 Zpld1
C17ORF98 Nos2 Vtn Usp4 Dgat2 Ncoa1 Notch4 Tef Armc1 Rdh10 Rbm17 Tubgcp5 Ahctf1 Ndfip1 Serpinb11 Kat2a Aatf Prpf6 Rpl31 HIST1H2BO Ccn5 Rarg C6ORF222 Fcsk Xrcc2
Qrfpr Arhgap28 Commd7 Setdb1 Nob1 Stx5a KIAA1467 Dnm1 Eef1g Cox7a2 Rgl1 Naa35 Ndel1 Pdss1 Slc6a1 Tbc1d20 Srfbp1 Cpsf7 P4hb Hnrnpk Exosc10 Cdk17 Ywhae Cirsr Zfp207
